Organism: Caenorhabditis elegans
Source: Gene Ontology annotations
Aspect: biological process
Evidence codes: IDA direct assay; IGI genetic interaction; IMP mutant phenotype

Genes annotated directly (14):
- hlh-8 (Twist-related protein): involved in, IDA PMID:21307099; IMP PMID:28369379; IMP PMID:9716413
- end-3 (GATA-type domain-containing protein): involved in, IMP PMID:12142026
- pop-1 (Protein pop-1): involved in, IMP (results in specification of coelomocyte; results in specification of sex myoblast) PMID:19427847
- ceh-34 (Homeobox protein ceh-34): involved in, IMP (results in specification of coelomocyte) PMID:19427847
- drag-1 (Repulsive guidance molecule B homolog drag-1): involved in, IMP PMID:20534671
- fozi-1 (Formin-homology and zinc finger domains protein 1): involved in, IGI with hlh-1 PMID:17138663; IMP PMID:17138663; IDA PMID:21307099
- unc-62 (Homeobox protein unc-62): involved in, IGI with ceh-20 PMID:19643105; IMP PMID:19643105
- ceh-51 (Homeobox protein ceh-51): involved in, IGI with tbx-35 PMID:19605496; IMP PMID:19605496
- ceh-20 (Homeobox protein ceh-20): involved in, IGI with unc-62 PMID:19643105
- sem-2 (Transcription factor sem-2): involved in, IDA PMID:21307099
- let-381 (Forkhead box protein F): involved in, IMP (results in specification of coelomocyte) PMID:20335356
- eya-1 (Protein phosphatase eya-1): involved in, IMP (results in specification of coelomocyte) PMID:19427847
- tbx-35 (T-box transcription factor tbx-35): involved in, IGI with ceh-51 PMID:19605496; IMP PMID:19605496
- sys-1 (Beta-catenin homolog sys-1): involved in, IMP (results in specification of coelomocyte; results in specification of sex myoblast) PMID:19427847

GO term: mesodermal cell fate specification
The cell fate determination process in which a cell becomes capable of differentiating autonomously into a mesoderm cell in an environment that is neutral with respect to the developmental pathway; upon specification, the cell fate can be reversed.
Identifier: GO:0007501
Synonyms: mesoderm cell fate specification
Parent terms: is a cell fate specification; part of mesodermal cell fate commitment
